Organism: Homo sapiens
Source: Harmonizome dataset GAD Gene-Disease Associations
Set type: disease
Association: gene-disease associations curated from genetic association studies
Measurement: genetic association by data aggregation from genome-wide association and other genetic association studies

Genes (10):
- ABCB4 (ATP binding cassette subfamily B member 4)
- APOB (apolipoprotein B)
- APOE (apolipoprotein E)
- CCKAR (cholecystokinin A receptor)
- CETP (cholesteryl ester transfer protein)
- CYP7A1 (cytochrome P450 family 7 subfamily A member 1)
- HBB (hemoglobin subunit beta)
- LDLR (low density lipoprotein receptor)
- MICA (MHC class I polypeptide-related sequence A)
- UGT1A1 (UDP glucuronosyltransferase family 1 member A1)

Gene set: cholelithiasis
Presence or formation of GALLSTONES in the BILIARY TRACT, usually in the gallbladder (CHOLECYSTOLITHIASIS) or the common bile duct (CHOLEDOCHOLITHIASIS). (Experimental Factor Ontology, EFO_0004799)
